AP001469.9
Homo sapiens, miEAA, NPInter mature

microRNAs (19):
- hsa-miR-106a-3p
- hsa-miR-132-3p
- hsa-miR-142-3p
- hsa-miR-186-3p
- hsa-miR-18a-3p
- hsa-miR-18b-5p
- hsa-miR-212-5p
- hsa-miR-214-5p
- hsa-miR-216a-3p
- hsa-miR-340-5p
- hsa-miR-374c-5p
- hsa-miR-4735-5p
- hsa-miR-485-3p
- hsa-miR-486-3p
- hsa-miR-495-3p
- hsa-miR-5590-3p
- hsa-miR-5688
- hsa-miR-615-3p
- hsa-miR-6884-5p
